dCTP catabolic process
Xenopus tropicalis, Gene Ontology annotations

The chemical reactions and pathways resulting in the breakdown of dCTP, deoxycytidine triphosphate.

Identifier: GO:0006253
Synonyms: dCTP breakdown; dCTP catabolism; dCTP degradation
Parent terms: is a deoxyribonucleoside triphosphate catabolic process; is a pyrimidine deoxyribonucleoside triphosphate catabolic process; is a pyrimidine deoxyribonucleotide catabolic process; is a dCTP metabolic process
Aspect: biological process
Evidence codes: IBA biological aspect of ancestor; IEA electronic annotation

Genes annotated directly (1):
- dctpp1 (dCTP pyrophosphatase 1): acts upstream of or within, IEA | involved in, IBA
